Organism: Drosophila melanogaster
Source: Gene Ontology annotations
Aspect: biological process
Evidence codes: IBA biological aspect of ancestor; IEA electronic annotation

Genes annotated directly (4):
- stg (string): involved in, IEA
- Tango5 (Transport and Golgi organization 5): involved in, IBA
- twe (twine): involved in, IEA
- CG32087 (uncharacterized protein): involved in, IBA

Further genes annotated to more specific terms (230):
alpha-Spec, alphaSnap, Ankle2, AP-1gamma, AP-1mu, ari-1, Arl1, Arl6IP1, Arp3, Arv1, Atg1, Atg18a, Atg3, Atg9, atl, ATP8B, bai, Bet1, Bsg, Cad96Ca, Ccm3, CDase, CG10177, CG10353, CG10674,
CG10738, CG1371, CG1598, CG16865, CG17207, CG17593, CG17883, CG18635, CG30177, CG31787, CG32022, CG32579, CG4041, CG42383, CG5498, CG5539, CG6527, CG6569, CG6938, CG7215, CG8230, CG8841, CG9084, CG9308, CG9356,
CG9853, Chc, Chmp1, CHMP2B, CHOp24, Cip4, ClC-c, Cnep1r1, Cog1, Cog2, Cog3, Cog4, Cog6, Cog7, Cog8, comt, Dd, dia, dop, dor, eca, ecd, eIF3m, EMC1, EMC10,
EMC2A, EMC2B, EMC3, EMC4, EMC5, EMC6, EMC7, EMC8-9, EndoA, EndoB, Erk7, fan, fwd, fws, g, garz, GM130, Gmap, Golgin84, GPHR, Grasp65, hppy, Hrs, IPIP, Ir48c,
Ire1, IRSp53, jagn, Klp61F, Kr-h2, kst, kud, Lam, LamC, Lnpk, loj, Lpin, lsn, MAN1, Marf, mbt, mfr, mim, Msp300, msps, Mvb12, Myb, Nemp, nes, Nin,
Nlg2, Nost, Ocrl, opm, Ote, oys, p115, p24-1, p24-2, p47, pcx, pelo, Pgant4, Pi4KIIalpha, Pi4KIIIalpha, Pkc98E, PLCXD, Pld, prd1, Pten, Rab2, Rab35, Rab40, Rab5, Rab7,
RabX1, ReepA, ReepB, ref(2)P, RhoGAP1A, Rint1, Rme-8, rod, Rtnl1, Rtnl2, rush, sau, scat, scra, scramb1, scramb2, Sec20, Sec22, Sec23, Sec6, Sec8, SH3PX1, shi, shrb, sktl,
Snap24, Snap25, Snap29, snky, Stam, Strip, Strump, subdued, Surf4, SWIP, sws, Synd, Syx16, Syx17, Syx1A, Tango1, Tango2, Tango4, Tango6, Tango8, Ten-a, Ten-m, TER94, Tmem43, Topors,
tral, TRAM, TSG101, Use1, Usp8, Vamp7, Vap33, Vha68-2, Vps11, Vps2, Vps20, Vps24, Vps25, Vps28, Vps36, Vps37B, Vps39, Vps4, Vps51, Vps60, Vps8, Vsp37A, Vta1, Vti1a, wash,
wnd, wol, Yip1d1, yuri, Zw10

GO term: endomembrane system organization
A process that is carried out at the cellular level which results in the assembly, arrangement of constituent parts, or disassembly of the endomembrane system.
Identifier: GO:0010256
Synonyms: endomembrane organization; endomembrane system organisation
Parent terms: is a cellular component organization
Child terms with annotated genes: nuclear envelope organization (23); plasma membrane organization (44); endoplasmic reticulum organization (45); Golgi organization (80); endosome organization (43); secretory granule organization (10); synaptic vesicle membrane organization (12)
